Compound: CALCIUM GLUCONATE
Species: Homo sapiens
Database: DGIdb

Targets (4):
- CEACAM5 (CEA cell adhesion molecule 5): NCI
- CTSC (cathepsin C): NCI
- PRL (prolactin): NCI
- PTH (parathyroid hormone): NCI
